# GCUGUGU

Organism: Mus musculus
Source: miEAA, miRBase Seed family mature

microRNAs (1):
mmu-miR-6966-3p
